Organism: Xenopus tropicalis
Source: Alliance of Genome Resources disease annotations
Evidence codes: IEA electronic annotation

Associated genes (1):
- nsf (N-ethylmaleimide sensitive factor): implicated via orthology, IEA based on NSF (Hsa)

Disease: developmental and epileptic encephalopathy 96
A developmental and epileptic encephalopathy characterized by onset of seizures in the first days or weeks of life that has material basis in heterozygous mutation in the NSF gene on chromosome 17q21.
Identifier: DOID:0070377
Synonyms: DEE96
Parent terms: is a autosomal dominant disease; is a developmental and epileptic encephalopathy
